# PD227855

Organism: Homo sapiens
Source: Probes & Drugs

Targets (4):
- MAPT (microtubule associated protein tau): biochemical pActivity 4.9
- RAB9A (RAB9A, member RAS oncogene family): biochemical pActivity 5.4
- ALPL (alkaline phosphatase, biomineralization associated): biochemical pActivity 5.46
- POLB (DNA polymerase beta): biochemical pActivity 5.9
